# Tbc1d12

Organism: Mus musculus
Source: miEAA, miRTarBase mature

microRNAs (4):
mmu-miR-17-5p, mmu-miR-26a-5p, mmu-miR-19b-3p, mmu-miR-301b-3p
